Gene list: Oxidoreductase FAD/NAD(P)-binding
Species: Homo sapiens
Database: Harmonizome dataset InterPro Predicted Protein Domain Annotations
Link: https://www.ebi.ac.uk/interpro/entry/IPR001433
Set type: protein domain
Association: protein-protein domain associations by sequence similarity to domain signatures
Measurement: association by computational motif search

Genes (12):
- NOS1 (nitric oxide synthase 1)
- OXNAD1 (oxidoreductase NAD binding domain containing 1)
- CYB5R2 (cytochrome b5 reductase 2)
- NOS2 (nitric oxide synthase 2)
- MTRR (5-methyltetrahydrofolate-homocysteine methyltransferase reductase)
- CYB5R5 (cytochrome b5 reductase 5 (putative))
- CYB5R4 (cytochrome b5 reductase 4)
- NDOR1 (NADPH dependent diflavin oxidoreductase 1)
- POR (cytochrome p450 oxidoreductase)
- CYB5R1 (cytochrome b5 reductase 1)
- NOS3 (nitric oxide synthase 3)
- CYB5R3 (cytochrome b5 reductase 3)
